Organism: Homo sapiens
Source: IntOGen compendium of mutational cancer drivers

Drivers (13):
- APC (APC regulator of Wnt signaling pathway): activating, (20% of 15 samples, CBIOP_WXS_VSC_CUK_2018)
- BCL11B (BCL11 transcription factor B): activating, (13% of 15 samples, CBIOP_WXS_VSC_CUK_2018)
- BRCA2 (BRCA2 DNA repair associated): loss of function, (13% of 15 samples, CBIOP_WXS_VSC_CUK_2018)
- CASP8 (caspase 8): loss of function, (13% of 15 samples, CBIOP_WXS_VSC_CUK_2018)
- CREBBP (CREB binding lysine acetyltransferase): activating, (20% of 15 samples, CBIOP_WXS_VSC_CUK_2018)
- FAT1 (FAT atypical cadherin 1): loss of function, (27% of 15 samples, CBIOP_WXS_VSC_CUK_2018)
- FAT2 (FAT atypical cadherin 2): loss of function, (27% of 15 samples, CBIOP_WXS_VSC_CUK_2018)
- KMT2B (lysine methyltransferase 2B): loss of function, (20% of 15 samples, CBIOP_WXS_VSC_CUK_2018)
- MAML2 (mastermind like transcriptional coactivator 2): ambiguous mode, (33% of 15 samples, CBIOP_WXS_VSC_CUK_2018)
- NOTCH1 (notch receptor 1): activating, (13% of 15 samples, CBIOP_WXS_VSC_CUK_2018)
- PIK3CA (phosphatidylinositol-4,5-bisphosphate 3-kinase catalytic subunit alpha): activating, (13% of 15 samples, CBIOP_WXS_VSC_CUK_2018)
- TP53 (tumor protein p53): activating, (33% of 15 samples, CBIOP_WXS_VSC_CUK_2018)
- ZFHX3 (zinc finger homeobox 3): activating, (20% of 15 samples, CBIOP_WXS_VSC_CUK_2018)

Gene list: Driver genes in VULVA
Parent terms: is a Cancer driver genes, all tumour types
